# Resolution of AP sites via the multiple-nucleotide patch replacement pathway

Organism: Homo sapiens
Source: miEAA, miRPathDB Reactome mature

microRNAs (7):
- hsa-miR-193b-3p
- hsa-miR-2909
- hsa-miR-544b
- hsa-miR-615-3p
- hsa-miR-331-5p
- hsa-miR-4678
- hsa-miR-149-5p
